Organism: Mus musculus
Source: Gene Ontology annotations
Aspect: biological process
Evidence codes: IBA biological aspect of ancestor

Genes annotated directly (1):
- Rnaseh2a (ribonuclease H2, large subunit): involved in, IBA

GO term: ribonucleotide excision repair
The pathway by which a ribonucleotide is removed from DNA and replaced by a deoxyribonucleotide. The ribonucleotide is incised by RNase H2, and further excised by an endonuclease. The resulting 1 nt gap is then repaired by DNA polymerase and DNA ligase.
Identifier: GO:1990516
Parent terms: is a mismatch repair involved in maintenance of fidelity involved in DNA-dependent DNA replication
